# Complement cascade

Organism: Homo sapiens
Source: Enrichr library BioPlanet 2019
Set type: genes taking part in a curated pathway
Resource: https://tripod.nih.gov/bioplanet/

Genes (77):
IGLV3-27, C1S, IGLV7-46, C3, CD46, C8A, IGKV3-15, MBL2, IGHV7-81, CFD, CFI, C1QB, IGLC2, C8G, C4A, IGKV2-30, IGHV3-23, IGKV3-7, CD55, IGKV3-11, C1QC, IGLC6, C8B, IGKV1-5, IGLV8-61,
IGLV1-36, IGKV3-20, MASP1, CR1, IGLV4-69, IGLV3-22, IGLV2-18, C9, C4B, IGLV2-11, PROS1, IGHG4, CFB, CFHR3, C1QA, C5, IGLV11-55, IGHG1, IGHG2, IGLV3-16, C6, IGKC, IGLV2-33, IGLV4-60, IGLC7,
IGLV5-37, C4BPA, IGKV1-39, IGLV1-51, CFH, IGKV5-2, IGKV1D-16, IGLV5-45, IGLV4-3, IGLV10-54, IGHV1-46, C2, IGLV7-43, IGKV4-1, IGLV3-25, C1R, IGLC3, MASP2, IGLV1-44, IGHG3, IGLV2-23, IGLV1-40, IGLC1, C4BPB, CRP,
IGLV3-12, C7
